Phenotype: increased lipogenesis
Species: Mus musculus
Database: Mouse Genome Informatics, Mammalian Phenotype annotations of single-gene genotypes
Description: any anomaly in the chemical reactions and pathways resulting in the formation of lipids that results in increased formation of lipids
Identifier: MP:0020867
Synonyms: elevated lipogenesis; increased lipid anabolism; increased lipid biosynthesis; increased lipid formation; increased lipid synthesis
Parent terms: is a abnormal lipogenesis

Genes whose perturbation gives this phenotype (4):
- Acsl6 (acyl-CoA synthetase long-chain family member 6): Acsl6<tm1.1Jeme>/Acsl6<tm1.1Jeme> PMID:30401738
- C2cd5 (C2 calcium-dependent domain containing 5): C2cd5<Gt(IST12020E4)Tigm>/C2cd5<Gt(IST12020E4)Tigm> PMID:29378832
- Gpr61 (G protein-coupled receptor 61): Gpr61<tm1Dgen>/Gpr61<tm1Dgen> PMID:21971119
- Hsd17b13 (hydroxysteroid (17-beta) dehydrogenase 13): Hsd17b13<tm1Lex>/Hsd17b13<tm1Lex> PMID:29401633
